# EDEM2

Organism: Homo sapiens
Source: Harmonizome dataset Pathway Commons Protein-Protein Interactions
Set type: interacting protein
Association: protein-protein associations from low-throughput or high-throughput protein-protein interaction data
Measurement: association by data aggregation

ER degradation enhancer, mannosidase alpha-like 2. In the endoplasmic reticulum (ER), misfolded proteins are retrotranslocated to the cytosol and degraded by the proteasome in a process known as ER-associated degradation (ERAD). EDEM2 belongs to a family of proteins involved in ERAD of glycoproteins (Mast et al., 2005 [PubMed 15537790]).[supplied by OMIM, Mar 2008] (NCBI Entrez Gene Database, 55741)

Genes (3):
- RPS3A (ribosomal protein S3A)
- NRF1 (nuclear respiratory factor 1)
- UBC (ubiquitin C)

Link: http://www.ncbi.nlm.nih.gov/gene/55741
